Phenotype: decreased level of middle meiotic gene mRNA during meiotic cell cycle
Species: Schizosaccharomyces pombe
Database: PomBase single-locus phenotype annotations
Description: A cell phenotype in which the amount of RNA transcribed from middle meiotic genes measured in a cell is lower than normal during the meiotic cell cycle. Middle meiotic genes are normally transcribed during meiotic nuclear division.
Identifier: FYPO:0005122
Synonyms: decreased level of middle meiosis gene mRNA during meiotic cell cycle; decreased level of middle meiotic gene RNA during meiotic cell cycle; decreased level of middle meiotic gene transcripts during meiotic cell cycle
Parent terms: is a decreased RNA level during meiotic cell cycle

Genes whose perturbation gives this phenotype (1):
- mei4 (DNA-binding forkhead transcription factor, meiotic Mei4): mei4delta (deletion, transcript expression level) PMID:17927811
